Transcription factor: BATF2 (basic leucine zipper ATF-like transcription factor 2)
Species: Homo sapiens
Database: ChEA3 tissue library, urinary
Content: genes co-expressed with the factor in samples of this tissue

Co-expressed genes (300):
UBE2L6, SLC35D2, RNF135, TMEM176B, TMEM219, NR1H4, FAH, TRIM21, VAMP8, BCO1, CASTOR1, HLA-DRB1, GMPR, METTL27, NSMCE1, GSTK1, MAT2B, PSME1, IFIT3, IL15RA, IFIT2, SLC15A3, PLAAT4, LYSMD2, SKAP1,
CD81, IL32, HLA-DRB5, C11orf52, HCFC1R1, TNFSF13, APOL3, ACP2, SECTM1, BST2, PSMB10, CRYZ, COX7A2, ATOX1, BLVRA, DECR1, DHX58, ITGB7, ATP6V1E1, P3H2, GET3, TYROBP, TRIM47, DNAI1, HLA-C,
NLRP6, TEX264, TMEM59, HLA-B, RSAD2, FIS1, IFITM3, PSMB8, EPSTI1, PRDX5, FAM149A, AIFM1, RNF167, UQCRC1, BLVRB, B2M, PARP9, IFI35, SHBG, TRAPPC1, PSMB9, HERPUD1, SPMIP6, TMEM171, LRRC23,
CNDP2, WASHC3, MTCH2, ATP6V0D1, CIB1, CMPK2, TRAV8-2, TNFSF12, IFI44, OCEL1, TMEM205, COX7A1, RGS14, C9orf50, IFI30, RAB20, HAVCR2, FBXL5, EIF1, HPCAL1, ISCU, TAP1, THPO, ABI3, PLA2G12B,
PMM1, ATP6V0C, TRPT1, RP11-578F21.6, CST3, ATP6V0E1, MTIF3, MAPKAPK2, HLA-E, OPTN, PPP1R14A, TMEM120A, HTATIP2, LRRC43, PARP10, PARP12, LAMTOR2, TM2D2, FCN2, PKIG, SMPD1, OASL, CTC-260E6.2, CREB3, DHRS12,
ALDH1A1, NPC2, HLA-A, FCN3, STAT1, VPS37D, ASL, AC002985.3, CTSB, DOK4, CCL15-CCL14, ACP5, GPR108, STX4, HLA-DMA, TMBIM6, SIRPD, CD68, HERC5, RP11-715J22.1, SELENOS, GIMAP5, HTRA1, RNLS, SLC67A1-AS,
ZNF622, IGFLR1, PPIB, BDP1P, RAMP3, CTD-2587H24.4, HAGH, TRBV8-2, FAM81B, NT5C3A, MVP, TRADD, BABAM2, ACO2, CTD-2350C19.5, ABCC2, RARRES2, SPAG7, TSPAN1, RNASE1, TRIM15, CXCL10, HYAL6P, ECH1, INMT-MINDY4,
RABAC1, NPM2, ASIP, WBP2, BFSP1, GGTA1P, RAB3IL1, CDK2AP2, GAL3ST1, C1QB, USP18, SAT2, CTSF, CNPPD1, RHOXF1, ZMAT2, DERA, CTSD, MAOB, SDCBP, C1QA, TOM1, ISOC2, MPPE1, DALRD3,
SPR, TCTA, RNASEK, NINJ1, SLC46A3, TMEM140, SPI1, IFI27, GBP1, BTN3A1, MTMR14, PRR13, PMF1-BGLAP, MRPL53, ATP6V0B, NIPSNAP3A, NPL, HLA-DRB3, S100A6, LY96, RNF5, FTL, TMEM176A, GHDC, TOMM7,
RAP1A, RHOC, GLOD5, WDR25, NHEJ1, SLC17A3, HCST, RTF2, PNPLA4, HLA-DRA, HEXIM2, CREBL2, CYSTM1, CTA-125H2.3, MIR1199, EPHX2, CDIP1, RP3-369A17.6, CD163, MPP1, ADGRG1, CCDC107, MT-ND3, MTM1, CPQ,
LYRM1, RIGI, BRI3, PLSCR1, PMVK, ABHD4, UQCR10, PRRG2, CLRN3, CDHR2, HLA-DPB1, FAM50B, OAF, NDUFV2, PIEZO1P1, FRMD7, C3AR1, ITM2B, TRMT61B, NMB, RSPH14, TCN2, USH1C, HLA-DOA, TMEM258,
NHERF1, SDF2L1, RP4-655L22.5, RP11-529A4.5, CTD-2027I19.2, RP13-77O11.12, TRDJ1, RP11-153F5.2, AC008074.1, ZDHHC1, ARMC7, LACTB2, ABHD14B, ANGPTL8, TRIM60P10Y, METTL9, RIBC1, MT1G, DDO, AC068533.7, CD74, RP13-34L8.8, CHI3L2, HPS1, LYG1
